Gene set: MP:0005201 abnormal retinal pigment epithelium morphology
Species: Mus musculus
Database: Enrichr library MGI Mammalian Phenotype 2017
Set type: genes associated with a phenotype

Genes (75):
Efemp1 Bbs4 Tulp1 Vsx2 Smoc1 Nrl Pdgfb Casp3 Rpe65 Tub Gnpat Ldlr Ap3d1 C2ORF71 C1qtnf5 CCL13 Tfap2a Prpf8 Mitf Apoe Mab21l2 Oat Prpf31 Elovl4 Bmp7
Ccr2 Crb1 Dtnbp1 Mab21l1 Gas1 THUMPD3-AS1 Mfsd2a Tlr4 Otx2 Saxo6 Unc119 Timp3 Ppt2 Atp8a2 Lrp5 Adam9 Myo7a Prpf3 Stra6 Ctnna1 Rs1 Clcn2 Sod2 Pax2 Msx2
Vps33a Sema4a Naglu Serpinc1 Phactr4 Rbp1 Clcn7 Cdkn1b Best1 Hps4 Prph2 Lyst Cfh Gpr143 Pknox1 Cln8 Supt20 Abca4 Vldlr Chm Prom1 Hs2st1 Mertk Slc24a5 Rho
